# NONHSAG001753

Organism: Homo sapiens
Source: miEAA, NPInter precursor

microRNAs (3):
- hsa-mir-148b
- hsa-mir-448
- hsa-mir-6807
